Organism: Homo sapiens
Source: Gene Ontology annotations
Aspect: biological process
Evidence codes: IEA electronic annotation; ISS sequence or structural similarity

Genes annotated directly (1):
- TLR9 (toll like receptor 9): involved in, ISS; IEA

GO term: positive regulation of intestinal epithelial cell development
Any process that activates or increases the frequency, rate or extent of intestinal epithelial cell development.
Identifier: GO:1905300
Synonyms: up regulation of intestinal epithelial cell development; up-regulation of intestinal epithelial cell development; upregulation of intestinal epithelial cell development
Parent terms: is a positive regulation of cell development; is a positive regulation of multicellular organismal process; is a regulation of intestinal epithelial cell development
Regulates: positively regulates intestinal epithelial cell development
